Organism: Caenorhabditis elegans
Source: Alliance of Genome Resources disease annotations
Further genes annotated only to more specific terms: 575
Evidence codes: IEA electronic annotation; IMP mutant phenotype

Associated genes (267):
- acn-1 (Inactive angiotensin-converting enzyme-related protein): implicated via orthology, IEA based on ACE (Hsa); IEA based on ACE (Hsa), ACE2 (Hsa), Ace (Rno) | marker via orthology, IEA based on ACE2 (Hsa)
- ador-1: implicated via orthology, IEA based on Adora1 (Rno)
- agxt-1: implicated via orthology, IEA based on AGXT (Hsa)
- ahr-1: implicated via orthology, IEA based on Ahr (Rno)
- akt-1: marker via orthology, IEA based on AKT1 (Hsa)
- akt-2: marker via orthology, IEA based on AKT1 (Hsa)
- amn-1: implicated via orthology, IEA based on Amnionless (Dme)
- asp-1: implicated via orthology, IEA based on REN (Hsa)
- asp-12: implicated via orthology, IEA based on REN (Hsa)
- asp-15: implicated via orthology, IEA based on REN (Hsa), Ren (Rno)
- asp-16: implicated via orthology, IEA based on REN (Hsa)
- asp-17: implicated via orthology, IEA based on REN (Hsa), Ren (Rno)
- asp-18: implicated via orthology, IEA based on REN (Hsa)
- asp-3: implicated via orthology, IEA based on REN (Hsa)
- asp-4: implicated via orthology, IEA based on REN (Hsa), Ren (Rno)
- asp-5: implicated via orthology, IEA based on REN (Hsa)
- asp-7: implicated via orthology, IEA based on REN (Hsa), Ren (Rno)
- atn-1: marker via orthology, IEA based on ACTN1 (Hsa)
- atp-2: implicated via orthology, IEA based on Atp5f1b (Rno)
- bec-1: marker via orthology, IEA based on Becn1 (Rno)
- bir-1: marker via orthology, IEA based on BIRC5 (Hsa)
- bir-2: marker via orthology, IEA based on BIRC5 (Hsa)
- C01G5.5: marker via orthology, IEA based on AKR1B1 (Hsa) | implicated via orthology, IEA based on AKR1B1 (Hsa)
- C07D8.6: implicated via orthology, IEA based on AKR1B1 (Hsa) | marker via orthology, IEA based on AKR1B1 (Hsa)
- C27A7.3 (Ectonucleotide pyrophosphatase/phosphodiesterase C27A7.1;Ectonucleotide pyrophosphatase/phosphodiesterase C27A7.3): implicated via orthology, IEA based on ENPP1 (Hsa)
- C35A11.4: marker via orthology, IEA based on Slc2a1 (Rno) | implicated via orthology, IEA based on SLC2A1 (Hsa)
- C56G3.2: marker via orthology, IEA based on AKR1B1 (Hsa) | implicated via orthology, IEA based on AKR1B1 (Hsa)
- cav-1: marker via orthology, IEA based on CAV1 (Hsa)
- cav-2: marker via orthology, IEA based on CAV1 (Hsa)
- cbp-1: marker via orthology, IEA based on Ep300 (Rno)
- cca-1: marker via orthology, IEA based on Cacna1g (Rno)
- cdc-42: implicated via orthology, IEA based on Cdc42 (Dme)
- ced-10 (Ras-related protein ced-10): implicated via orthology, IEA based on Rac1 (Dme)
- ced-3: marker via orthology, IEA based on Casp3 (Rno), Casp7 (Rno), Casp8 (Rno)
- chk-2: marker via orthology, IEA based on Chek2 (Rno)
- chkr-2: marker via orthology, IEA based on Chek2 (Rno)
- cki-1: marker via orthology, IEA based on Cdkn1b (Rno)
- cki-2: marker via orthology, IEA based on Cdkn1b (Rno)
- clpr-1: marker via orthology, IEA based on Capn10 (Rno)
- clpr-3: marker via orthology, IEA based on Capn10 (Rno)
- clpr-4: marker via orthology, IEA based on Capn10 (Rno)
- cpi-1: marker via orthology, IEA based on CST3 (Hsa), Cst3 (Rno); IEA based on CST3 (Hsa)
- cpi-2: marker via orthology, IEA based on CST3 (Hsa); IEA based on CST3 (Hsa), Cst3 (Rno)
- cri-2: marker via orthology, IEA based on Timp2 (Rno) | implicated via orthology, IEA based on TIMP3 (Hsa)
- csp-3: marker via orthology, IEA based on Casp8 (Rno)
- ctl-1: implicated via orthology, IEA based on Cat (Rno)
- ctl-2: implicated via orthology, IEA based on Cat (Rno)
- ctl-3 (Catalase): implicated via orthology, IEA based on Cat (Rno)
- cubn-1: marker via orthology, IEA based on Cubn (Rno) | implicated via orthology, IEA based on Cubn (Dme)
- cwn-1: implicated via orthology, IEA based on WNT4 (Hsa)
- cye-1: marker via orthology, IEA based on Ccne1 (Rno)
- cyp-23A1: implicated via orthology, IEA based on CYP2J2 (Hsa)
- cyp-29A3: implicated via orthology, IEA based on Cyp19a1 (Rno)
- cyp-33A1: implicated via orthology, IEA based on CYP2J2 (Hsa)
- cyp-33B1 (CYtochrome P450 family): implicated via orthology, IEA based on CYP2J2 (Hsa)
- cyp-33C1: implicated via orthology, IEA based on CYP2J2 (Hsa)
- cyp-33C11: implicated via orthology, IEA based on CYP2J2 (Hsa)
- cyp-33C12: implicated via orthology, IEA based on CYP2J2 (Hsa)
- cyp-33C2: implicated via orthology, IEA based on CYP2J2 (Hsa)
- cyp-33C3: implicated via orthology, IEA based on CYP2J2 (Hsa)
- cyp-33C4: implicated via orthology, IEA based on CYP2J2 (Hsa)
- cyp-33C5: implicated via orthology, IEA based on CYP2J2 (Hsa)
- cyp-33C6: implicated via orthology, IEA based on CYP2J2 (Hsa)
- cyp-33C7: implicated via orthology, IEA based on CYP2J2 (Hsa)
- cyp-33C8: implicated via orthology, IEA based on CYP2J2 (Hsa)
- cyp-33C9: implicated via orthology, IEA based on CYP2J2 (Hsa)
- cyp-33D1: implicated via orthology, IEA based on CYP2J2 (Hsa)
- cyp-33D3: implicated via orthology, IEA based on CYP2J2 (Hsa)
- cyp-33E1: implicated via orthology, IEA based on CYP2J2 (Hsa)
- cyp-33E2: implicated via orthology, IEA based on CYP2J2 (Hsa)
- cyp-34A1: implicated via orthology, IEA based on CYP2J2 (Hsa)
- cyp-34A10: implicated via orthology, IEA based on CYP2J2 (Hsa)
- cyp-34A2: implicated via orthology, IEA based on CYP2J2 (Hsa)
- cyp-34A5: implicated via orthology, IEA based on CYP2J2 (Hsa)
- cyp-34A6: implicated via orthology, IEA based on CYP2J2 (Hsa)
- cyp-34A7: implicated via orthology, IEA based on CYP2J2 (Hsa)
- cyp-34A8 (CYtochrome P450 family): implicated via orthology, IEA based on CYP2J2 (Hsa)
- cyp-34A9: implicated via orthology, IEA based on CYP2J2 (Hsa)
- cyp-35A1: implicated via orthology, IEA based on CYP2J2 (Hsa)
- cyp-35A2: implicated via orthology, IEA based on CYP2J2 (Hsa)
- cyp-35A3: implicated via orthology, IEA based on CYP2J2 (Hsa)
- cyp-35A4: implicated via orthology, IEA based on CYP2J2 (Hsa)
- cyp-35A5: implicated via orthology, IEA based on CYP2J2 (Hsa)
- cyp-35B1: implicated via orthology, IEA based on CYP2J2 (Hsa)
- cyp-35B2: implicated via orthology, IEA based on CYP2J2 (Hsa)
- cyp-35B3 (CYtochrome P450 family): implicated via orthology, IEA based on CYP2J2 (Hsa)
- cyp-35C1: implicated via orthology, IEA based on CYP2J2 (Hsa)
- cyp-35D1: implicated via orthology, IEA based on CYP2J2 (Hsa)
- cyp-36A1: implicated via orthology, IEA based on CYP2J2 (Hsa)
- cyp-44A1: marker via orthology, IEA based on Cyp24a1 (Rno), Cyp27b1 (Rno)
- dach-1: implicated via orthology, IEA based on CYP2J2 (Hsa)
- daf-1: marker via orthology, IEA based on Tgfbr1 (Rno)
- daf-12: marker via orthology, IEA based on Vdr (Rno)
- daf-18: marker via orthology, IEA based on Pten (Rno)
- daf-2: marker via orthology, IEA based on Igf1r (Rno)
- daf-4: marker via orthology, IEA based on Tgfbr2 (Rno)
- dbl-1: marker via orthology, IEA based on Bmp7 (Rno)
- dlg-1: implicated via orthology, IEA based on dlg1 (Dme)
- dyf-13: implicated via orthology, IEA based on IFT56 (Hsa)
- egl-19 (Voltage-dependent L-type calcium channel subunit alpha): marker via orthology, IEA based on Cacna1s (Rno)
- egl-38: marker via orthology, IEA based on Pax2 (Rno)
- emb-9: implicated via orthology, IEA based on Col4a1 (Mmu)
- enol-1: marker via orthology, IEA based on ENO2 (Hsa)
- enpp-1: implicated via orthology, IEA based on ENPP1 (Hsa)
- exc-15: marker via orthology, IEA based on AKR1B1 (Hsa) | implicated via orthology, IEA based on AKR1B1 (Hsa)
- F02D8.4: marker via orthology, IEA based on CPB2 (Hsa) | implicated via orthology, IEA based on CPB2 (Hsa)
- F07F6.7: implicated via orthology, IEA based on apol1 (Dre)
- F07F6.8: implicated via orthology, IEA based on apol1 (Dre)
- F11E6.8: implicated via orthology, IEA based on MET (Hsa)
- F13B12.2: implicated via orthology, IEA based on SLC2A1 (Hsa)
- F15E6.6 (Xanthine dehydrogenase): implicated via orthology, IEA based on Xdh (Rno)
- F26E4.7 (FAS1 domain-containing protein): marker via orthology, IEA based on Tgfbi (Rno)
- F49B2.6: marker via orthology, IEA based on LNPEP (Hsa)
- F53E2.2: marker via orthology, IEA based on Cfl1 (Rno)
- F53F1.2: marker via orthology, IEA based on AKR1B1 (Hsa) | implicated via orthology, IEA based on AKR1B1 (Hsa)
- F53H8.3: marker via orthology, IEA based on Slc2a1 (Rno) | implicated via orthology, IEA based on SLC2A1 (Hsa)
- F59F5.3: marker via orthology, IEA based on Csf1r (Rno), PDGFRB (Hsa)
- fdgt-1: implicated via orthology, IEA based on SLC2A1 (Hsa) | marker via orthology, IEA based on Slc2a1 (Rno)
- fzo-1: marker via orthology, IEA based on Mfn2 (Rno)
- gad-3: implicated via orthology, IEA based on Xdh (Rno)
- gfat-1 (glutamine--fructose-6-phosphate transaminase (isomerizing)): implicated via orthology, IEA based on GFPT2 (Hsa) | marker via orthology, IEA based on GFPT1 (Hsa)
- gfat-2: marker via orthology, IEA based on GFPT1 (Hsa) | implicated via orthology, IEA based on GFPT2 (Hsa)
- glb-14 (Globin domain-containing protein): marker via orthology, IEA based on Cygb (Rno)
- glb-34: marker via orthology, IEA based on Cygb (Rno)
- gpx-3: marker via orthology, IEA based on GPX3 (Hsa), Gpx1 (Rno), Gpx3 (Rno) | implicated via orthology, IEA based on GPX1 (Hsa)
- gpx-4: marker via orthology, IEA based on GPX3 (Hsa), Gpx1 (Rno), Gpx3 (Rno)
- gpx-5 (Glutathione peroxidase): marker via orthology, IEA based on GPX3 (Hsa), Gpx1 (Rno), Gpx3 (Rno)
- grk-1: marker via orthology, IEA based on Grk4 (Rno), Grk6 (Rno)
- grk-2: marker via orthology, IEA based on Grk2 (Rno), Grk3 (Rno)
- gsk-3: implicated via orthology, IEA based on Gsk3b (Rno)
- gspd-1: marker via orthology, IEA based on G6pd (Rno)
- gsr-1: marker via orthology, IEA based on GSR (Hsa), Gsr (Rno)
- gst-10: implicated via orthology, IEA based on GSTM1 (Hsa)
- gst-23: implicated via orthology, IEA based on GSTM1 (Hsa)
- hda-1: marker via orthology, IEA based on HDAC2 (Hsa), Hdac2 (Rno)
- hda-3: marker via orthology, IEA based on HDAC2 (Hsa), Hdac2 (Rno)
- hda-4: implicated via orthology, IEA based on Hdac4 (Rno) | marker via orthology, IEA based on HDAC4 (Hsa), HDAC5 (Hsa), Hdac4 (Rno), Hdac5 (Rno)
- hif-1: marker via orthology, IEA based on Epas1 (Rno), Hif1a (Rno)
- hsp-1: implicated via orthology, IEA based on HSPA1A (Hsa), HSPA1B (Hsa) | marker via orthology, IEA based on HSPA8 (Hsa)
- hsp-12.1: marker via orthology, IEA based on HSPB1 (Hsa), Hspb1 (Rno)
- hsp-12.2: marker via orthology, IEA based on HSPB1 (Hsa), Hspb1 (Rno)
- hsp-12.3: marker via orthology, IEA based on Hspb1 (Rno)
- hsp-25: marker via orthology, IEA based on HSPB1 (Hsa), Hspb1 (Rno)
- hsp-3: marker via orthology, IEA based on Hspa5 (Rno)
- hsp-4: marker via orthology, IEA based on Hspa5 (Rno)
- ifa-1: implicated via orthology, IEA based on LMNA (Hsa)
- ifa-3: implicated via orthology, IEA based on LMNA (Hsa)
- ifb-2: implicated via orthology, IEA based on LMNA (Hsa)
- ifc-1: implicated via orthology, IEA based on LMNA (Hsa)
- ins-1: implicated via orthology, IEA based on Ins2 (Rno)
- itr-1: marker via orthology, IEA based on Itpr1 (Rno)
- K03B8.6: marker via orthology, IEA based on Mmp9 (Rno) | implicated via orthology, IEA based on MMP9 (Hsa)
- K08B4.7: marker via orthology, IEA based on CST3 (Hsa)
- K08F9.1: implicated via orthology, IEA based on SLC2A1 (Hsa)
- klo-1: implicated, IMP PMID:21177529 | marker via orthology, IEA based on Kl (Rno)
- klo-2: implicated, IMP (ok1862) PMID:21177529 | marker via orthology, IEA based on Kl (Rno)
- lam-1: marker via orthology, IEA based on Lamb2 (Rno)
- let-23: implicated via orthology, IEA based on ERBB2 (Hsa)
- let-363: implicated via orthology, IEA based on MTOR (Hsa), Mtor (Rno); IEA based on MTOR (Hsa)
- let-526: marker via orthology, IEA based on ARID1B (Hsa)
- let-60: implicated via orthology, IEA based on Kras (Rno)
- let-756: marker via orthology, IEA based on FGF2 (Hsa)
- let-805: marker via orthology, IEA based on FN1 (Hsa)
- lev-9: marker via orthology, IEA based on APOH (Hsa)
- lin-12: marker via orthology, IEA based on NOTCH4 (Hsa), Notch4 (Rno)
- lmn-1: implicated via orthology, IEA based on LMNA (Hsa)
- magu-2: implicated via orthology, IEA based on sdt (Dme)
- mec-6: implicated via orthology, IEA based on PON1 (Hsa); IEA based on PON1 (Hsa), PON2 (Hsa)
- mif-1: marker via orthology, IEA based on Mif (Rno)
- mml-1: marker via orthology, IEA based on Mlxipl (Rno)
- mpk-1: marker via orthology, IEA based on MAPK1 (Hsa)
- mrp-1 (ABC-type glutathione-S-conjugate transporter): marker via orthology, IEA based on Abcc3 (Rno)
- mrp-2: marker via orthology, IEA based on Abcc3 (Rno)
- mthf-1: implicated via orthology, IEA based on MTHFR (Hsa)
- mtrr-1: implicated via orthology, IEA based on MTRR (Hsa)
- mua-6: implicated via orthology, IEA based on LMNA (Hsa)
- nhr-35 (Nuclear hormone receptor family member nhr-35): marker via orthology, IEA based on Hnf4a (Rno)
- nhr-48: marker via orthology, IEA based on Vdr (Rno)
- nhr-49: marker via orthology, IEA based on Hnf4a (Rno)
- nhr-64: marker via orthology, IEA based on Hnf4a (Rno)
- nhr-69: marker via orthology, IEA based on Hnf4a (Rno)
- nhr-8: marker via orthology, IEA based on Vdr (Rno)
- nmy-1: implicated via orthology, IEA based on myh9a (Dre) | marker via orthology, IEA based on MYH9 (Hsa)
- nmy-2: marker via orthology, IEA based on MYH9 (Hsa)
- nuo-2: marker via orthology, IEA based on Ndufs3 (Rno)
- octr-1: implicated via orthology, IEA based on ADRA2B (Hsa)
- odc-1: marker via orthology, IEA based on Azin1 (Rno)
- ost-1: marker via orthology, IEA based on Sparc (Rno)
- pat-3: marker via orthology, IEA based on ITGB2 (Hsa)
- pax-2: marker via orthology, IEA based on Pax2 (Rno)
- pkc-2: implicated via orthology, IEA based on Prkcb (Rno) | marker via orthology, IEA based on PRKCB (Hsa)
- poml-1: implicated via orthology, IEA based on PON2 (Hsa)
- poml-2: implicated via orthology, IEA based on PON1 (Hsa); IEA based on PON1 (Hsa), PON2 (Hsa)
- poml-3: implicated via orthology, IEA based on PON1 (Hsa); IEA based on PON1 (Hsa), PON2 (Hsa)
- poml-4: implicated via orthology, IEA based on PON1 (Hsa), PON2 (Hsa); IEA based on PON1 (Hsa)
- pop-1: implicated via orthology, IEA based on TCF7L2 (Hsa)
- prmt-1 (Protein arginine N-methyltransferase 1): marker via orthology, IEA based on Prmt1 (Rno)
- pvf-1: marker via orthology, IEA based on PDGFA (Hsa), PDGFB (Hsa)
- qui-1: implicated via orthology, IEA based on Apaf1 (Rno)
- R09B5.11: marker via orthology, IEA based on Slc2a1 (Rno) | implicated via orthology, IEA based on SLC2A1 (Hsa)
- rab-5: implicated via orthology, IEA based on Rab5 (Dme)
- rac-2: implicated via orthology, IEA based on Rac1 (Dme)
- rap-1: marker via orthology, IEA based on Rap1a (Rno)
- rho-1: marker via orthology, IEA based on RHOA (Hsa)
- rme-2: marker via orthology, IEA based on EGF (Hsa)
- rnt-1 (Runt-related transcription factor rnt-1): marker via orthology, IEA based on Runx2 (Rno)
- sax-3 (Protein sax-3): implicated via orthology, IEA based on ROBO1 (Hsa)
- sbp-1 (Processed sterol regulatory element binding protein sbp-1): implicated via orthology, IEA based on SREBF1 (Hsa) | marker via orthology, IEA based on Srebf1 (Rno), Srebf2 (Rno)
- scav-1: marker via orthology, IEA based on Cd36 (Rno)
- scav-3: marker via orthology, IEA based on Cd36 (Rno)
- scav-4: marker via orthology, IEA based on Cd36 (Rno)
- scav-5: marker via orthology, IEA based on Cd36 (Rno)
- scav-6: marker via orthology, IEA based on Cd36 (Rno)
- ser-1 (G-protein coupled receptors family 1 profile domain-containing protein): implicated via orthology, IEA based on HTR2A (Hsa), Htr2a (Rno)
- sex-1: implicated via orthology, IEA based on Pparg (Rno)
- skn-1: implicated via orthology, IEA based on Nfe2l2 (Rno)
- sknr-1: implicated via orthology, IEA based on Nfe2l2 (Rno)
- sma-6: marker via orthology, IEA based on Acvr1 (Rno), Tgfbr1 (Rno)
- sod-1: implicated via orthology, IEA based on SOD1 (Hsa)
- sod-2: implicated via orthology, IEA based on SOD2 (Hsa)
- sod-3: implicated via orthology, IEA based on SOD2 (Hsa)
- sod-5: implicated via orthology, IEA based on SOD1 (Hsa)
- sqv-6: marker via orthology, IEA based on Xylt1 (Rno) | implicated via orthology, IEA based on XYLT1 (Hsa)
- src-1: implicated via orthology, IEA based on Src64B (Dme)
- srp-2 (Serpin domain-containing protein): marker via orthology, IEA based on SERPINE1 (Hsa), Serpine1 (Rno) | implicated via orthology, IEA based on AGT (Hsa); IEA based on AGT (Hsa), Serpine1 (Rno)
- srp-6: implicated via orthology, IEA based on AGT (Hsa)
- srp-7: implicated via orthology, IEA based on AGT (Hsa); IEA based on AGT (Hsa), SERPINB7 (Hsa)
- srp-8: marker via orthology, IEA based on SERPINE1 (Hsa) | implicated via orthology, IEA based on AGT (Hsa), SERPINB7 (Hsa); IEA based on AGT (Hsa)
- sta-1: implicated via orthology, IEA based on Stat3 (Rno)
- sto-4: implicated via orthology, IEA based on Mec2 (Dme)
- sto-6: implicated via orthology, IEA based on Mec2 (Dme)
- syg-1 (Ig-like domain-containing protein;Synaptogenesis protein syg-1): implicated via orthology, IEA based on kirre (Dme)
- syg-2: marker via orthology, IEA based on Nphs1 (Rno) | implicated via orthology, IEA based on sns (Dme)
- T06A4.1 (Peptidase M14 domain-containing protein;Zinc carboxypeptidase A 1): marker via orthology, IEA based on CPB2 (Hsa) | implicated via orthology, IEA based on CPB2 (Hsa)
- tag-68: marker via orthology, IEA based on Smad6 (Rno)
- tax-6: marker via orthology, IEA based on Ppp3ca (Rno)
- tig-2: marker via orthology, IEA based on Bmp7 (Rno)
- timp-1: marker via orthology, IEA based on Timp2 (Rno)
- toca-1: implicated via orthology, IEA based on Trip10 (Rno)
- toca-2 (Transducer of Cdc42-dependent actin assembly protein 2 homolog): implicated via orthology, IEA based on Trip10 (Rno)
- top-2: marker via orthology, IEA based on TOP2A (Hsa)
- trp-2 (Transient receptor ion channel domain-containing protein): marker via orthology, IEA based on Trpc1 (Rno)
- trpa-1: implicated via orthology, IEA based on TRPA1 (Hsa)
- try-3: marker via orthology, IEA based on PRSS1 (Hsa), PRSS2 (Hsa)
- ubq-2: marker via orthology, IEA based on UBA52 (Hsa)
- unc-1: implicated via orthology, IEA based on Mec2 (Dme)
- unc-43: marker via orthology, IEA based on Camk2a (Rno)
- unc-68 (Ryanodine receptor): marker via orthology, IEA based on Ryr1 (Rno)
- vang-1: marker via orthology, IEA based on VANGL2 (Hsa)
- ver-1: marker via orthology, IEA based on FLT1 (Hsa); IEA based on FLT1 (Hsa), PDGFRA (Hsa)
- ver-3: marker via orthology, IEA based on FLT1 (Hsa)
- ver-4 (Tyrosine-protein kinase receptor ver-4): marker via orthology, IEA based on FLT1 (Hsa)
- vhl-1: marker via orthology, IEA based on Vhl (Rno)
- vps-33.2: implicated via orthology, IEA based on VPS33B (Hsa)
- W03G11.3 (Putative alpha-L-fucosidase): marker via orthology, IEA based on FUCA1 (Hsa)
- xdh-1: implicated via orthology, IEA based on Xdh (Rno)
- Y105E8B.7: marker via orthology, IEA based on Mllt3 (Rno)
- Y37A1A.3: marker via orthology, IEA based on Slc2a1 (Rno)
- Y39G8B.1: implicated via orthology, IEA based on AKR1B1 (Hsa) | marker via orthology, IEA based on AKR1B1 (Hsa)
- Y39G8B.2: marker via orthology, IEA based on AKR1B1 (Hsa) | implicated via orthology, IEA based on AKR1B1 (Hsa)
- Y71H2AM.11: implicated via orthology, IEA based on CNDP1 (Hsa)
- ZC443.1: marker via orthology, IEA based on AKR1B1 (Hsa) | implicated via orthology, IEA based on AKR1B1 (Hsa)
- ZK1128.7: marker via orthology, IEA based on HSPB1 (Hsa), Hspb1 (Rno)
- zmp-2: marker via orthology, IEA based on Mmp9 (Rno)
- zmp-3: marker via orthology, IEA based on Mmp9 (Rno)
- zmp-5: implicated via orthology, IEA based on MMP1 (Hsa), MMP12 (Hsa); IEA based on Mmp2 (Rno) | marker via orthology, IEA based on MMP3 (Hsa), Mmp2 (Rno)
- zmp-6: marker via orthology, IEA based on MMP3 (Hsa)

Disease: kidney disease
A urinary system disease that is located in the kidney.
Identifier: DOID:557
Synonyms: impaired renal function disease; kidney diseases; KIDNEY DISORDER; KIDNEY DYSFUNCTION; nephropathy; renal disease
Parent terms: is a urinary system disease
Child terms with annotated genes: renal fibrosis (107); autosomal dominant tubulointerstitial kidney disease (13); obstructive nephropathy (2); renal hypoplasia (1); congenital anomalies of the kidney and urinary tract (7); kidney cortex disease (1); hypophosphatemic nephrolithiasis/osteoporosis (2); immunoglobulin light chain amyloidosis (2); autoimmune interstitial lung, joint, and kidney disease (1); Joubert syndrome 6 (1); Joubert syndrome 9 (1); renal hypertension (80); kidney failure (330); nephritis (156); hydronephrosis (21); Hantavirus hemorrhagic fever with renal syndrome (1); nephrosclerosis (2); granulomatosis with polyangiitis (7); nephrogenic diabetes insipidus (20); nephrocalcinosis (7); renal agenesis (2); renal artery disease (3); pyelitis (6); renal artery obstruction (2); cystic kidney disease (101); renal tubular transport disease (86); proteinuria (184); nephrolithiasis (29); Glomerular Diseases (130); Kidney Neoplasms (169); Hyperoxaluria (1); Zellweger syndrome (16); diabetes insipidus (22); Goodpasture syndrome (21)
